GO term: mitotic spindle
Species: Schizosaccharomyces pombe
Database: Gene Ontology annotations
Description: A spindle that forms as part of mitosis. Mitotic and meiotic spindles contain distinctive complements of proteins associated with microtubules.
Identifier: GO:0072686
Parent terms: is a spindle
Child terms with annotated genes: mitotic spindle astral microtubule (4); mitotic spindle pole (3); mitotic spindle midzone (25); mitotic spindle microtubule (8)
Aspect: cellular component
Evidence codes: EXP inferred from experiment; HDA high-throughput direct assay; IBA biological aspect of ancestor; IDA direct assay; IEA electronic annotation

Genes annotated directly (74):
- alp1 (tubulin-specific chaperone cofactor D Alp1): is active in, HDA PMID:16823372
- alp14 (microtubule polymerase alp14): is active in, IDA PMID:17476213; IDA (existence overlaps mitotic M phase) PMID:22696680
- alp7 (kinetochore-associated protein Alp7): is active in, IDA PMID:17476213
- apm3 (AP-3 adaptor complex subunit Apm3): is active in, HDA PMID:16823372
- apm4 (AP-2 adaptor complex subunit Apm4): is active in, HDA PMID:16823372
- bir1 (survivin Bir1): is active in, IDA (existence overlaps mitotic anaphase) PMID:16199877
- bms1 (GTP-binding protein Bms1): is active in, HDA PMID:16823372
- cdc13 (G2/M B-type cyclin Cdc13): is active in, EXP (existence overlaps mitotic prophase) PMID:11683390; EXP (existence overlaps mitotic metaphase) PMID:11683390; HDA PMID:16823372
- cdc2 (cyclin-dependent protein kinase Cdk1/Cdc2): is active in, EXP (existence overlaps mitotic prophase) PMID:11683390; EXP (existence overlaps mitotic metaphase) PMID:11683390
- cdh1 (SSU rRNA dimethylase): is active in, HDA PMID:16823372
- clp1 (Cdc14 family protein phosphatase Clp1): is active in, IDA (existence overlaps mitotic M phase) PMID:11448769; IDA PMID:16085489; IBA
- cmr2 (AMP binding enzyme): is active in, HDA PMID:16823372
- cph2 (Clr6 histone deacetylase-associated PHD protein-2 Cph2): is active in, HDA PMID:16823372
- csm1 (microtubule-site clamp monopolin complex subunit Csm1/Pcs1): is active in, IDA (existence overlaps mitotic anaphase) PMID:19758558; IBA
- cut1 (separase): is active in, IDA (existence overlaps mitotic metaphase) PMID:8978688; IBA
- cut7 (kinesin-5 family plus-end directed microtubule motor, bimC subfamily Cut7): is active in, IBA
- cwf28 (splicing factor Cwf28): is active in, HDA PMID:16823372
- dad1 (DASH complex subunit Dad1): is active in, HDA PMID:16823372 | located in, IEA
- dam1 (DASH complex subunit Dam1): is active in, HDA PMID:16823372 | located in, IEA
- dbl7 (protein dbl7): is active in, HDA PMID:16823372
- dis1 (TOG/XMAP215 microtubule plus end tracking polymerase Dis1): is active in, IDA (existence overlaps mitotic anaphase) PMID:16920624; IDA (existence overlaps mitotic anaphase) PMID:7628693
- dnt1 (nucleolar protein Dnt1): is active in, IDA (existence overlaps mitotic anaphase B) PMID:17538026; IDA PMID:22809626
- exo1 (exonuclease I Exo1): is active in, HDA PMID:16823372
- fib1 (fibrillarin): is active in, HDA PMID:16823372
- fin1 (NIMA-like serine/threonine protein kinase Fin1): is active in, IDA (existence overlaps mitotic anaphase B) PMID:15132994
- irs4 (ENTH/VHS domain protein): is active in, HDA PMID:16823372
- iws1 (transcription elongation factor complex subunit Iws1): is active in, HDA PMID:16823372
- klf1 (DNA-binding transcription factor, zf-fungal binuclear cluster type Klf1): is active in, HDA PMID:16823372
- klp2 (kinesin-14 family minus-end directed microtubule motor Klp2): is active in, IDA PMID:29167352; IBA
- klp5 (kinesin-8 family plus-end directed microtubule motor Klp5): is active in, IDA (existence overlaps mitotic M phase) PMID:11739790; IDA (existence overlaps mitotic anaphase B) PMID:11870212; IDA (existence overlaps mitotic prophase; existence overlaps mitotic metaphase) PMID:11967147
- klp6 (kinesin-8 family plus-end directed microtubule motor Klp6): is active in, IDA (existence overlaps mitotic M phase) PMID:11739790; IDA (existence overlaps mitotic anaphase B) PMID:11870212; IDA (existence overlaps mitotic prophase; existence overlaps mitotic metaphase) PMID:11967147; HDA PMID:16823372
- mad1 (mitotic spindle checkpoint protein Mad1): is active in, IBA
- mde4 (microtubule-site clamp monopolin complex subunit Mde4): is active in, HDA PMID:16823372
- msd1 (microtubule-anchoring factor Msd1): is active in, IDA PMID:25987607
- nbl1 (borealin N terminal domain-containing protein): is active in, IDA (existence overlaps mitotic anaphase) PMID:19570910
- nog1 (GTP-binding protein Nog1): is active in, HDA PMID:16823372
- nog2 (ribosome export GTPase): is active in, HDA PMID:16823372
- nsk1 (Clp1-interacting, microtubule plus-end binding Nsk1): is active in, HDA PMID:16823372; IDA (existence overlaps mitotic anaphase) PMID:22065639
- pab1 (serine/threonine protein phosphatase PP2A regulatory subunit B-55 Pab1): is active in, IDA PMID:20876564
- pcr1 (DNA-binding transcription factor Pcr1): is active in, HDA PMID:16823372
- peg1 (CLASP family microtubule-associated protein): is active in, IDA (existence overlaps mitotic metaphase) PMID:18061564; IDA (existence overlaps mitotic prophase) PMID:31615768; IBA
- pex8 (protein Pex8): is active in, HDA PMID:16823372
- php4 (CCAAT-binding factor complex repressor Php4): is active in, HDA PMID:16823372
- pic1 (INCENP-like protein Pic1): is active in, IDA (existence overlaps mitotic anaphase) PMID:16199877; HDA PMID:16823372
- pkl1 (kinesin-14 family minus-end directed microtubule motor Pkl1): is active in, IDA PMID:25987607; IDA PMID:29167352; IDA PMID:8898367; IBA
- plo1 (Polo kinase Plo1): is active in, IDA PMID:11250892
- prp3 (U4/U5/U6 small nuclear ribonucleoprotein complex subunit Prp3): is active in, HDA PMID:16823372
- pxd1 (protein Pdx1): is active in, HDA PMID:16823372
- rad24 (14-3-3 protein Rad24): is active in, IDA PMID:24478458
- rad4 (BRCT domain protein Rad4): is active in, HDA PMID:16823372
- rad54 (DNA repair protein): is active in, HDA PMID:16823372
- rev1 (deoxycytidyl transferase Rev1): is active in, HDA PMID:16823372
- rhp41 (DNA repair protein Rhp41): is active in, HDA PMID:16823372
- rrn11 (RNA polymerase I transcription factor subunit Rrn11): is active in, HDA PMID:16823372
- rsv1 (DNA-binding transcription repressor Rsv1): is active in, HDA PMID:16823372
- scd1 (RhoGEF Scd1): is active in, IDA PMID:11063680
- sgo2 (shugoshin Sgo2): is active in, IDA PMID:19965387
- slp1 (ubiquitin ligase Slp1): is active in, HDA PMID:16823372
- snf22 (SWI/SNF ATP-dependent chromatin remodeler Snf22): is active in, HDA PMID:16823372
- snt2 (Lid2 complex PHD finger subunit Snt2): is active in, HDA PMID:16823372
- sof1 (U3 snoRNP-associated protein Sof1): is active in, HDA PMID:16823372
- spc34 (DASH complex subunit Spc34): is active in, HDA PMID:16823372
- spo7 (ArfGEF Spo7): is active in, HDA PMID:16823372
- SPOM_SPBC1604.16C (G-patch type RNA-binding protein): is active in, HDA PMID:16823372
- SPOM_SPBC31F10.17C (uncharacterized protein): is active in, HDA PMID:16823372
- spt2 (histone H3-H4 chaperone Spt2): is active in, HDA PMID:16823372
- sqs2 (G-patch type RNA-binding protein): is active in, HDA PMID:16823372
- tgs1 (RNA methyltransferase Tgs1): is active in, HDA PMID:16823372
- toe2 (protein toe2): is active in, HDA PMID:16823372
- utp11 (U3 snoRNP-associated protein Utp11): is active in, HDA PMID:16823372
- utp15 (U3 snoRNP protein Utp15): is active in, HDA PMID:16823372
- utp21 (U3 snoRNP-associated protein Utp21): is active in, HDA PMID:16823372
- utp4 (U3 snoRNP protein Utp4): is active in, HDA PMID:16823372
- wdr8 (WD repeat-containing protein): is active in, IDA PMID:25987607

Genes annotated directly: located in, IEA (6):
- ask1 (DASH complex subunit Ask1)
- dad2 (DASH complex subunit Dad2)
- dad3 (DASH complex subunit Dad3)
- dad4 (DASH complex subunit Dad4)
- duo1 (DASH complex subunit Duo1)
- mal3 (microtubule-binding protein Mal3)

Further genes annotated to more specific terms (14):
ark1, rpn8, kap104, mad2, tip1, klp9, mdb1, cdc48, kap95, csi1, pim1, ase1, imp1, mcp1
